GO term: regulation of G0 to G1 transition
Species: Macaca mulatta
Database: Gene Ontology annotations
Description: A cell cycle process that modulates the rate or extent of the transition from the G0 quiescent state to the G1 phase.
Identifier: GO:0070316
Parent terms: is a regulation of cell cycle process
Regulates: regulates G0 to G1 transition
Child terms with annotated genes: negative regulation of G0 to G1 transition (2); positive regulation of G0 to G1 transition (4)
Aspect: biological process
Evidence codes: IEA electronic annotation

Genes annotated directly (1):
- LOC709988: involved in, IEA

Further genes annotated to more specific terms (6):
RRM2B, RHNO1, FOXO4, SOX15, DAB2IP, RRM1
